# dof45 binding targets (part 3 of 3)

Organism: Arabidopsis thaliana
Source: Plant Cistrome DAP-seq (O'Malley et al. 2016)
Assay: DAP-seq on native, methylated leaf genomic DNA
Peaks: 24304
Target rule: peak summit from 1,000 bp upstream to 200 bp downstream of the gene start

Genes with a peak near their start, continued:
AT1G65900, AT2G22270, AT1G51130, AT1G18090, AT3G52905, AT4G17250, AT5G10830, NUP1, AT2G37555, AILP1, AT3G19085, AT4G19530, AOC2, MYB61, PP2-B7, AT5G67460, GSTU13, SD1-29, AT1G54095, MYB109, HB2, AT5G61570, NUDT22, AT5G23460, AT2G33200,
AT3G11860, AT1G52140, AT5G01430, LHW, AT3G28710, AT3G02290, NAR1, AT1G09260, FD3, BOP1, AT5G55180, AT3G14431, AT2G34280, AT5G67430, AT1G70990, AT1G22010, AT3G53590, AT2G05810, AT3G22080, GLP7, AT3G53950, PDE149, AT5G67350, AT5G12120, AIRP1,
AT3G12835, CPI1, MYB87, GAE4, AT4G19440, BLH5, EMB3105, AT5G01800, UBP1, AT3G57210, AT1G26540, AT1G02070, CYP79A3P, AT4G12240, AT3G42850, AT4G11750, AT2G40500, AT4G28811, AT5G37560, AT4G17900, PBP1, ARR7, AT4G19930, AT1G52900, MYC3,
AT5G01700, AT1G33340, AT1G11020, AT4G14342, AT1G70480, AT4G16680, AT3G10880, AT1G28090, AT2G05720, STS, FD, AT4G16090, AT4G23350, GC1, AT4G15650, AT2G30740, PRK4, scpl35, MYB119, AT4G40040, PHB, AT2G27505, LCR17, IMPA-6, AT3G07450,
LEC2, AT2G38800, AT3G59940, GDPD5, AT3G16180, HB34, AT5G53451, GTA2, AT3G20730, AT4G32670, BS1, CYP71B5, AT4G17990, AT3G28243, PYR1, AGL13, KIWI, AT4G12825, AT2G34620, AT5G19720, AT5G63230, AT1G75200, AT3G58230, AT4G35080, AT1G07120,
GATA5, AT4G01671, COBL2, ANN6, TCP1, CPK25, AT2G14850, bZIP58, APL2, TGG1, AT5G07322, AT4G32340, AT3G57072, LD, CYCA1;1, PROT2, AT1G16750, AT1G01500, SCRL9, AT2G37435, URH1, CBSX5, AT3G05770, SPC98, JAZ5,
AT1G48190, AT4G24300, AT1G51530, ENODL15, AT5G47430, AT3G15800, MYB60, AT4G18630, AT5G08480, NPH3, MPK14, AT4G34555, AT1G63730, AT5G54400, AT4G13600, AT5G24620, PID2, INV-E, emb1692, FBW2, AT5G47170, AT3G20380, AT5G27944, AT3G13190, CcdA,
FLA6, AT5G15820, RGL2, AT1G03746, AT2G23520, AT2G25220, AT2G46890, SPL4, AT3G48070, AT5G20120, AT2G37050, AT1G66090, AT5G62960, AKR4C8, TPS5, AT4G16451, PDV2, AT5G48460, AT1G80810, AT4G20190, SAG21, AT3G55720, ASF1B, CYCA3;1, AT5G58640,
AT3G62010, AT2G27402, ZCF61, AT1G32740, LCR, AT2G32885, AT1G48220, NAPRT1, AT4G36430, AT1G63230, ATSMC2, AT2G24420, CSLC12, AT1G61500, PSK6, AT4G39380, ATSK12, AT4G36600, AT1G55550, AT3G16350, AT4G10490, AT4G35110, eIFiso4G2, AT5G01445, AT2G34200,
AT4G12890, ABCG12, CDKB2;1, AT5G42405, TLP11, AT3G12840, AT5G24600, AT4G37380, ENODL10, AT3G27230, LBD8, AT1G33790, AT3G26782, AT1G78530, LCR7, XTH32, CLE16, AT5G41180, AT2G21130, DAR3, AT1G16500, BIN2, AT1G28060, AT3G13980, AT1G21740,
AT1G23270, AT2G07200, AT4G33560, AGD13, AT3G25910, AT4G37280, ABCG18, ABI5, CRT1, AT1G69580, GSL8, UGT85A1, AT5G40270, MKP1, PGL5, AGL85, AT2G42320, GAD4, WRKY32, AT3G59370, CLA1, AT2G27090, AT3G13061, MIR394b, AT2G19440,
TBL43, CYCD5;1, GSTU4, PUM4, ABCE3, AT5G66815, AT2G20835, CYP81D4, AT1G20400, AT4G32700, AT5G43000, UGD3, ACL, AT5G48290, AT3G52360, AT3G14595, GID1A, MDAR6, CHX18, MEE40, AT5G16680, AT3G43150, BGLU47, AT5G51440, PRA1.F4,
AT5G65687, AT5G50040, AT3G63050, BLT, AT2G41550, AT1G14180, AT1G53380, AT4G36970, ATN1, TOR, AT2G27680, UCC1, AT1G47271, AT4G24170, AT5G19420, AT5G58120, TBL26, AT4G37530, HSFA9, AT4G28920, DWA2, AT4G24204, AT4G39830, MES11, AT1G64540,
AT2G02650, AT3G08020, AT3G59150, AT2G41910, ACS7, AT4G05018, ARA6, SLD2, ROC7, AT3G44760, MIR168a, WRKY70, AT1G78310, MYB13, Hop1, RKF2, ORC4, AT5G42905, AT3G30220, AT3G53960, AT4G22110, AT4G03250, AT3G17940, ECA1, AT3G06200,
RBL4, PLA2-ALPHA, AT5G39380, AT5G41620, NRAMP1, AT5G67200, AT2G20463, AT1G80140, AT1G26190, CALS1, AT1G53400, AT1G66855, SS2, NOXY38, AT1G22190, MIR158b, DTA2, AT4G22360, QWRF2, scpl31, AT2G16300, AT1G68710, AT5G55530, AT2G36710, GATL3,
CRY1, AT4G22730, AT5G04238, AT1G51350, AT1G49470, AT3G57640, AT5G14210, RALFL9, HDG12, AT2G44304, AT5G42200, AT3G49060, AT2G24810, NAC062, AT3G21330, AT1G03320, AT1G76580, AT3G57830, ICK1, CARAB-AK-LYS, SGT, MOS14, AT2G28660, AT1G63830, HDA9,
AT3G62060, AT4G37110, AT1G06137, AT3G04130, AT1G61095, NAC047, AT5G06370, NRP1, AGP23, AT3G09735, EXLB1, AT2G41800, AT3G27325, AT4G31100, SSP4b, AT3G16800, AT3G55940, AT3G19070, AAE16, AT3G62790, AT5G41730, GSTU16, AT1G77655, AT1G06810, AT3G50380,
AT1G70550, AT2G25670, AT5G06350, AT2G18180, AT3G05220, AT5G14720, LCR2, AT2G13463, PME5, AT1G67238, AT3G10120, OCT1, AT2G44940, PDX2, AT1G28740, AT1G67330, UMAMIT15, SNOR105, AT5G44940, AT1G20500, AT3G32200, AT1G69170, ABCG2, MEE59, LPP4,
RAC6, AT4G10540, AT4G07820, AT2G28085, AT4G21780, AT5G66600, AT2G16750, AT1G55170, TED4, AT2G03470, AT2G24700, AT5G28000, AT1G13780, IDH-III, PTAC2, CYP76C3, PHYB, AT5G41720, AT4G33820, ELO1, AT4G09040, AT5G24190, AT5G56990, AT3G15750, FH6,
AT3G13760, AT3G27150, VPS41, AT2G34123, AT3G58660, AT1G70870, AT3G30345, AT1G50120, AT1G19290, AT5G46300, AT3G51090, AT4G10890, SDH8, AT1G30470, AT1G02890, RPK1, RLP1, CYP71B22, AT5G22210, AT5G17070, AT1G33440, AT1G13635, AT2G25590, VLN1, AT2G25070,
PAP15, emb1379, AGP1, AT2G02410, AT3G10130, AT4G34840, CID7, FMO GS-OX3, CRK2, HAP6, AT3G02250, NdhU, AT4G11670, AT5G24318, AT5G38370, BRL3, AT1G36350, AT3G29633, AT5G24710, AT2G19970, MYB115, GDPD3, LP1, EXT6, MEKK3,
AT2G44310, AT1G48090, AT3G07290, UGE1, AT1G53705, AT3G63340, PERK3, MYB55, SHY2, AT3G24250, AT1G13010, AT2G44670, ARLA1D, Pnsl5, AT5G18160, AT4G30310, UMAMIT24, AT2G22600, ABCG25, AT3G27090, AT3G22090, TT12, AT2G34360, mtHsc70-1, AT1G56210,
AT4G37700, CRF8, AT5G50010, ST2A, AT2G01480, AT2G23120, PRK1, AT1G51520, BRG3, AT3G32180, RS2Z33, AT1G35190, AT1G33170, GRP-3, AT4G36170, AT4G17430, AT2G29810, AT1G80700, AT1G15190, ASY3, AT1G57790, AT4G21910, MEF3, MAN1, AT3G60450,
AT5G02440, PIL2, AT3G03726, NTT1, AT5G48860, AT1G75230, AT5G57700, MIR396a, FLA11, AT2G30960, PRAF1, PHOT1, GUT15, LBD16, AT4G39790, AT4G36660, TIM8, AT4G26580, AT5G57480, AT5G48750, AT1G64625, RAB1C, HLS1, GTL1, AT1G70280,
AT3G48420, ENT6, RTV1, ANNAT7, AT5G40348, AT1G27670, AT5G59450, ALD1, AT4G00130, AT3G29034, AT5G11140, AT4G04960, IQD25, bZIP16, AT3G50350, HSPRO2, AT4G05150, CASP3, AT4G00890, AT1G64620, AT3G48030, AT5G56430, AT5G42223, ATU2AF65A, AT5G63260,
GLP5, AT1G55460, CDF1, AT3G24535, Hsp70-2, AT5G35940, RPS17, CEP1, AT3G51230, AT1G02740, AT2G29920, AT1G32415, AT1G09580, EXPB1, AT5G51570, AHL18, AT2G20784, AT3G17570, AT1G63820, NAP, TUA1, AT4G26790, AT4G31248, IMPA-7, AT5G37750,
AT3G04960, UPL4, AT5G20885, SP1L4, SPP1, PGIP1, AT3G59460, MORF9, AT3G09140, AT2G36160, PP2-A9, AT5G15260, MAKR3, AT1G02380, E2F3, AT1G48070, TPS14, AT5G22180, AT1G79520, CAB2, Prx37, AtCDC48C, AT2G04235, AT1G65481, RBP47C,
AT5G24430, CYP77A4, AT1G68960, HB-1, ECT4, scpl28, STOMAGEN, CYP71B6, P4H5, ZPR1, NAF1, AT2G25690, AT5G24460, AT4G10940, AT5G10460, AT4G33740, WAK5, AT3G42155, ABCG14, AT5G66580, AT3G33528, BSK8, AT2G32190, AT5G04860, AT4G01335,
GPT1, ALDH2B4, AIM1, AT3G20640, AT3G45800, AT4G10507, AT5G09463, TPS7, emb1138, AT1G50670, MAD2, ATCTH, AT3G49960, AT1G51538, AT5G15725, AT2G41960, AT1G59690, BZIP9, AT1G17665, CLE42, AT4G39630, EXT3, AT1G77020, AT1G43145, GTE6,
NF-YA6, AT4G34588, AT2G29320, NRT1.9, AT1G23149, ET2, NDPK2, AT3G58080, AT2G29290, HB30, AGL90, AT4G40080, AT4G11876, AT1G02370, AT5G46595, MKK4, AT5G14995, PP2-B10, SFR2, MT2B, AT4G10260, bHLH104, AT5G57060, AT1G73210, THE1,
AAP3, AT3G59670, AT1G30200, SD2-5, AT1G24256, AT3G56430, AT1G03040, AT3G59350, AT5G49170, AT1G77750, AT5G03980, RTFL5, AT3G58760, MEE47, AT1G61890, RTFL20, AT5G40720, BRXL4, AT1G11210, MC6, AT1G64700, XLG2, AT5G01140, AT3G44716, GTC2,
AT3G24700, AT3G25727, AT1G28570, HYR1, AT2G34350, SCY1, AT1G23590, RFL1, AT4G01340, AT2G44430, AT3G54625, BZIP53, AT5G67170, SPDS2, AT5G16950, AT1G29810, HCF106, SLD1, PHT1;2, AT5G49850, RS40, CSN5A, ATBRXL2, AT3G10680, AT5G18420,
EXO70H4, AT2G17990, AT1G54200, AT1G21660, C/VIF2, AT1G57906, GLTP2, LCR48, DRIP2, RRP41, TRFL5, AT5G46550, MYB92, AT3G56410, AT1G76170, AT4G28200, PHT1;9, SHB1, AT5G07675, PPX2, AT1G19320, AT1G55590, AT2G37530, AT4G15720, RIBA3,
AT5G19172, PELPK2, AT1G03590, AT1G67623, AT3G48980, AT5G25170, AT2G14255, AT2G38610, AT5G28040, AT5G15340, AT3G19880, PAP20, AT4G09090, RHS17, AT2G39750, RIP4, AT4G09160, AT4G21920, AT1G53163, LPR1, NRAMP2, AT1G17090, AT1G68920, AT3G23170, AT2G21655,
SMP2, GLR2.6, AT2G37900, BAM4, AT1G61165, AT1G48400, AT3G22530, AGD9, RCAR1, ATL9, AT2G34080, SKIP5, AT1G50140, RMA2, BIO1, ATAUX2-11, AT3G21620, TKPR2, STIPL1, AT1G70130, WRKY36, AT3G30280, AT4G36560, AGC1.7, HO4,
SR34b, AT1G20120, AT3G63070, HK2, ABCB15, AT3G03060, AT1G20550, 3BETAHSD/D1, CHX21, AT1G14688, AT1G06550, BAG2, AT1G69572, ACDO1, AT1G29370, KINESIN-13A, AT1G71828, AT4G02800, AT3G62970, FBS4, AT3G16210, GATA6, CIPK15, MEE44, PTI1-4,
AT2G31335, UGT78D3, AT2G13900, AT2G25780, AGT3, AT5G35120, AT2G02600, AT1G58590, JAL34, AT1G78882, AT5G64816, AT3G05937, AT5G47070, AT1G69420, AT3G27390, ACX5, AT5G16450, AT1G55070, AT1G04684, AT5G06670, AGAL2, AT3G11930, HMA5, MLP168, AT2G31540,
AT2G24360, AT4G33130, AT4G22860, HB-12, AT3G20920, RGS1, MSRA5, HEMG2, AT4G23380, AMY2, EIL3, BAG6, AT1G75980, AT3G50780, AT3G49140, BBX13, AT2G14060, BRH1, AT1G17930, ZFP7, PIP1C, AT1G48610, AT4G03827, LOL1, AT1G53633,
PDCB1, AT3G22440, AT2G35260, TLP3, AT5G51470, CYP78A9, GLR2.1, RHC2A, AT3G23190, AT3G26430, AT1G21000, ABCB6, AT4G31895, LOH2, AT5G11660, AT5G17847, scpl50, AT4G05260, AT5G51105, BTS, PUM5, TPL, GLIP4, CYP715A1, PLL5,
AT5G60720, AT3G22720, PHB7, AT1G28390, AT1G80870, AT5G50150, AT4G31450, AT3G50910, AT4G33700, AT1G47470, bZIP5, AT5G61140, AT2G24545, AT1G31440, MYB111, AT2G36470, APK3, AT2G29995, FC1, AT4G21240, AT1G55265, CB5-B, HTA12, AT2G17300, AT3G27835,
LCR15, AT3G26934, AT1G62350, AT4G02180, MSBP1, Tudor2, AT1G11010, AT1G03210, ANT1, AT1G15430, AGD8, UBP22, Hop3, AT1G70630, TCX2, AT4G10930, AT2G27360, ARIA, AT5G10890, JAL23, GALS1, AT1G05950, AT1G02300, ADF1, AT1G27135,
AT1G76065, AT4G29035, CPR1, ATCHX7, AT1G24130, AT5G66817, ATFP8, AT5G05365, AT1G80690, AT2G24030, AT5G53020, AT4G04972, AT5G15845, AT1G20360, SPHK2, AT2G46100, AT3G14260, MLP165, CNGC3, RABA1f, LCR62, AT5G53730, PFN2, AT4G17670, AT2G27228,
DOF2.4, AT3G62580, AT5G44582, AT2G42460, AT3G15380, AT3G51670, AT4G18340, MIF2, PUB13, AT3G18930, AT3G55960, HUA1, AT4G37022, AT1G22600, EMB2769, ROPGEF5, TRM15, MKK7, UBC29, AT5G49665, AT1G50100, HCHIB, AT3G22072, AT3G43431, WRKY4,
AT5G04670, AT5G08650, AT3G57700, TGA6, AT2G16340, ULT1, VHA-A2, CIB5, SPL12, GOX2, DUF 10, CEL2, ABCG6, AT1G74860, ABI3, MIR390a, AT4G19460, AT4G12820, VLN4, alpha-ADR, AT5G46190, AT2G40440, MIR824, FLS6, AT5G49060,
AT3G04590, AT2G15730, AT2G41250, AT2G17860, XGD1, AT1G30070, DRNL, HIPP27, NAC077, AT5G03110, VTE5, AT1G16670, CLPB2, TPI, AT1G30600, DGR1, AT4G06490, IREG2, LEP, ERF73, AT1G65140, AT2G46580, TCP10, ZR3, SHN1,
AT3G21215, AT2G04865, SUC5, SCPL45, MYB101, AT3G49650, AT5G11770, NUDX15, C2, MYB107, SPH1, AT5G26260, RTFL9, PUM7, PCS1, AT1G66440, AT1G31410, AT4G28370, AT2G35250, AT3G04050, ATH1, AT1G32700, CHUP1, AT2G43990, EMB2799,
AT5G10350, AT4G33160, AT1G72590, NOI, AT3G60040, TIM17-2, AT3G46910, IDD2, AT1G36100, GATA3, ABCA1, AT2G10020, MAP65-7, AT2G25430, AT1G08670, AT1G13380, AT4G14330, IRT3, AT1G06510, ZF3, AT5G55855, ATN, GH9C2, AHP4, FAP2,
CRF1, AT4G02480, AT5G42504, CRR3, NP2, AT4G19380, AGL86, AT2G18780, AT1G21975, ERD10, AT1G70810, AT4G35837, AT1G09880, AT1G29850, AT4G11440, PP2A, MYB9, AT2G27700, CLE8, PnsB4, AT5G55860, AT3G10986, LNG1, AT3G44970, AT3G07500,
CYP71B30P, AT4G36190, HTA2, MIM, PAH1, AT3G23420, ETO1, AT1G73850, AT5G01090, AT2G41225, FED A, AT1G63410, AT1G76110, SYTD, NET1C, PPAN, CXE17, AT5G38270, MIR169j, ERL2, AT5G01595, AT1G51405, AT3G10930, AT5G07490, AT1G10040,
AT4G19940, IIL1, TBL14, AT3G21950, AT1G30080, IQD23, AT5G02480, PSBQA, AT5G49960, AT4G25835, MIR862, LCR41, AT3G44955, PCR1, AT3G27570, EXPA14, AT1G03730, SHV3, AT1G07170, EXO, AT1G73770, REF6, AT1G15772, AT1G48840, AT2G40233,
AT4G39865, AT2G38090, AT5G41380, SS3, AT1G69252, AT1G68980, AT5G40155, FBA4, AT3G28760, AT3G13480, MAPKKK9, AT4G15160, AT5G41470, AT5G03230, AT5G01440, AT5G19740, AT5G04380, RD28, AT5G38650, TT16, TT7, UPS1, AT5G10650, AT5G03590, AL5,
AT2G24800, YUC2, AT1G73380, CYCA2;3, AT1G07520, AT5G49215, G6PD1, HEMA2, HCS1, AT3G52250, AT1G54980, AT2G30710, AT5G10680, AT5G16030, AT1G63950, AT2G39790, G18E, AT5G05420, AT1G49310, AT4G20095, AT4G16750, MTA, PGSIP3, AT4G18820, AT3G25460,
AT4G18205, AT1G60130, AT2G24617, AT5G55660, DFB, AT2G03000, AT2G41835, AT1G70000, AT4G22280, AT1G64760, AT3G18420, AT3G20270, AT5G06043, VAP27-2, AT4G26830, AT4G03140, AT4G31740, AT4G33290, AT1G77145, AT4G28150, MMD1, AT3G49210, CDPK9, AT5G25970, AT4G22233,
LOG2, AT4G35370, MEF29, AT5G35690, LpxA, AT1G11185, HSFB4, SUMO5, AT2G27270, AT3G30160, AT2G38660, WAVE2, LCB1, POLGAMMA2, AT4G35270, AT5G12900, AT4G04730, OPT9, VPS46.1, AT5G10525, AT1G47495, AT2G40620, KCS5, AT1G73930, TSO1,
ATG8C, AT1G72580, AT2G18920, AT4G29200, AT5G04550, AT3G47980, ATBETAFRUCT4, MAB1, AT1G72790, RLP7, AGP24, CRLK1, AT3G11760, LGT8, LBD33, AT4G12334, AT2G39320, AT5G13250, AT-P4H-1, AT3G12470, ARF3, MFDX2, AT1G61660, AT2G28320, AT5G06125,
LFY, AT1G72600, AT1G23030, AT2G44770, EXPA6, EDA2, FUT2, AT5G42770, NAC099, GLC, AT1G72690, PTAC7, AT1G18340, AT4G23610, AT1G44030, AT1G48170, AT1G47810, AT2G05760, AT4G09462, AT3G10015, AT5G19130, AT5G48605, LCR39, AT5G24240, AT5G42430,
AT1G78110, AT5G02710, AT2G42970, PDIL1-5, AT3G19680, HDA2, ZIFL1, RALFL28, AT2G18590, AT2G10965, GCL2, EDA14, LSU4, AT2G29263, AT1G23201, AT2G16575, AT5G33330, AT1G69570, AT4G01895, TMK1, AT2G45590, AT1G29950, AT2G01913, AT5G07790, AT2G40116,
PRMT4A, AT1G14330, iqd32, G6PD2, AT2G40120, AT3G08620, AT3G46875, AT5G60820, RGLG3, AGP26, CLO4, WRKY39, AT1G05650, AT5G05530, EGY1, AT1G14755, AT5G49800, AT5G22660, AT5G06120, AT5G35110, AT5G12970, LOG3, AT3G25090, AT2G45340, FWA,
CENP-C, AT1G53060, AT2G03500, AT3G21710, AT2G32788, AT4G35540, AT2G04037, SOS2, AT4G26660, AT5G60710, TAS1A, AT1G75760, GTE7, AT1G06210, XYLT, SFC, PR-1-LIKE, BGAL4, REV, MIR167c, UVR3, AT3G58600, AT5G45620, AT4G24310, AT5G66420,
AT1G66450, MYBC1, AT1G33770, GLR3.5, AT5G01881, AT1G80520, CLE41, AT5G03445, GSTT1, AT1G10657, AT1G13470, NTMC2T6.1, GCP4, AT4G37295, AT5G02890, AT1G28500, AT1G65180, SULTR2;1, AIRP2, BBX30, PIN3, AT5G38212, AT4G05497, RHF2A, AT2G27710,
AT1G76880, FIM1, AT3G57160, GLIP3, WOX11, CIPK21, AT5G11360, AT5G47130, AT5G16410, AT5G64400, MYB80, AT1G12490, BLH7, AT3G52990, XRN4, AGD6, AT1G73066, AT1G65130, AT4G27590, IAA12, AT4G26540, AT1G75717, AT5G66820, TRM22, AT2G32520,
SWEET8, AT3G53560, AT5G15360, SWEETIE, PARP1, MTHFR1, AT3G50123, OPT3, AT2G40630, ETC1, AT3G07870, SYP71, AT5G66930, AT1G53345, NAC028, BRL2, AT5G67040, CYCD3;1, AT5G59830, AT4G23340, AT5G54980, AT3G07690, PSD, AT4G14300, AT5G20810,
AT1G04290, AT1G11730, YKT61, AT5G35525, AT5G42720, AT1G68070, AT1G67650, AT3G23955, GATA19, MPPalpha, AT5G19830, AT2G39795, AT5G01880, AT3G45275, WAK4, AT5G47210, AT2G37160, AT4G05540, AT1G14040, AT1G59550, AT1G07135, AT1G70780, AT5G13770, OVA5, ZFN1,
TAF2, AT4G38520, AT3G19800, AT3G47210, RAX2, AT3G16555, AT1G14686, AT1G48745, SUF4, AT4G35987, AT3G12965, AT4G33590, PUX2, AT3G07210, AT5G63710, OCT5, AT4G22900, AT5G07360, AT3G56930, BKI1, OMT1, AT2G40530, AT2G44800, AT1G58242, AT4G20760,
AT3G17580, AT1G32030, HAT9, AT3G45230, AT5G62910, AT5G42690, AT5G07810, AT5G38080, AT5G66985, RTFL21, AT1G61730, RPS14, AT2G44120, AT1G04645, MYB96, AT3G53390, AT5G40970, LHCB4.3, AT3G22620, AT2G11910, Tic32-IVa, AT3G59880, AT1G63220, RSZ22, AT4G31360,
AT4G39900, AT3G26770, AT3G29310, CRK30, PDV1, AT1G22980, AT5G17470, AT2G03955, AT1G28100, AT1G67325, AT5G20100, AT4G23580, AT1G12080, AT1G61980, AT3G11210, AT3G04550, RCE1, TRM24, AT2G23790, AT1G28160, AT4G32475, AT5G16610, MIR395e, AT5G10625, AT3G17190,
SEU, KT2, AT1G20170, AT4G22758, BOU, VPS26B, AT2G26267, AT5G49050, AT2G23360, LOL2, AT1G54850, AT3G49350, CYCA3;4, AT1G78820, KRP6, AT1G22040, LOX3, AT3G05450, UTR2, AT4G01575, AT4G28840, SFP1, RABC2b, AT3G60520, AT2G39725,
AT3G43610, PME31, AT3G62870, MEE65, AT3G62380, RR16, AT3G19330, AT1G48750, PIP1;5, AT3G59070, ARI8, AT2G41905, AT5G04710, AT4G35870, TIC55-II, AT1G68160, AT1G49230, AT5G03345, MEF8, CaS, AT1G16430, AT1G07128, AT1G49050, AT4G09150, AT1G80220,
KEA1, HDG4, AT2G02290, SDG37, AT4G37520, UGT71B5, AT4G20970, UCL1, EDA36, AT4G26130, emb2731, AT3G06150, AT1G65032, ADNT1, AT1G68220, AT5G45745, AT1G61240, AT3G32940, PD1, AT1G71430, CSD2, AT3G49810, AT1G71680, PPC2, AT1G78450,
HVA22A, MYB102, GAMMA CAL1, AT2G03350, AT4G39700, AT4G18282, AT5G52280, NAI1, AT5G45310, AT3G02880, AT2G27280, AT1G09320, AT1G60505, TRP1, AT5G67000, AT1G17150, MORF1, AT3G26560, AT3G22600, AT1G67250, A/N-InvD, FUS12, AT1G65907, AT2G31271, SIGE,
ICU2, AT2G28330, AT3G21610, AT4G15140, PSD3, AGL18, CRK11, AT5G49700, AT3G10585, MIR447c, CESA5, AT1G06050, AT1G18430, AT5G27889, AT5G53880, AT3G28190, GLT1, CHX3, NAC045, GSL11, UGT75B1, AT1G15920, EFE, PYD1, LSH7,
CYP705A12, PUP2, AT1G30780, NP1, AT5G08350, AT1G03820, sks18, AT4G08740, AT1G22660, AT1G68430, AT3G54830, SGT1B, RHA1, MYB17, AT3G28820, EIN4, AT1G07850, AT1G69290, UGT87A2, AT1G32172, TXR1, AT4G32970, AT4G33170, LBD5, FBH4,
AT2G43440, HVA22B, NIMIN-2, SC3, PTR4, BOA, AT2G32235, AT5G12060, AT1G60783, AT1G58090, CKA1, ARI9, AT5G15030, AT1G18610, AT2G36410, AT5G16880, AT1G21500, AT3G54080, AT4G32020, AT2G19460, CDC48, GPAT1, CYP81D2, SUS3, AT3G05460,
SYP42, ZIP7, bZIP4, AT5G53930, OLEO3, AT2G19360, AT1G66500, AT3G44820, AT3G13950, TAS3b, SVL4, RGF5, AT1G23520, AT2G25730, ATB' GAMMA, CYP72A7, AT2G28770, AT2G06562, AT4G29654, AT1G22160, AT5G66430, AT5G42350, PFA-DSP2, AT1G11710, AT1G65010,
AT1G29290, HRB1, AT2G19080, BRC1, PIN6, AT3G54290, BOB1, SYP112, AT1G23150, AT3G17750, AT3G43220, AT3G25850, AT1G62190, AT2G43230, AT3G59340, ATL63, AT4G12580, AT1G65920, ROP9, AT1G48080, LCR23, AT3G22436, AT5G66500, AT2G18150, AT5G28010,
AT1G74410, AT5G61190, AT5G20950, AVP1, AT5G03460, AT5G24870, FUT11, AT1G27330, AT5G35753, SUT4, SYTA, AT3G48440, AT4G30940, AT1G03760, PI, NHL2, AT2G46550, AT2G24230, iqd15, AT2G01580, AT1G59453, SGR5, AT4G24060, SPS2F, CDKB1;2,
HOL3, AT5G18900, AT2G32090, FC2, GOS11, LBD11, AT5G58030, AT3G54040, AT5G39471, WRKY41, AT3G05327, AT2G03780, AT5G13880, MYB64, AT3G53600, AT5G04885, AT1G62045, AT1G18740, AT3G52580, AT1G63850, MTO2, NSP1, PBE1, AT5G10235, ATG8E,
AT4G37900, AT1G15060, AT3G59580, AT5G01380, AT4G00320, TBL32, AT3G58720, AT3G52270, AT4G15830, CDT1, CYP710A4, TAA1, NAC007, GALS2, AGF2, AT4G08039, AT1G21990, AT5G14920, AT5G51880, LrgB, AT4G10613, AT4G36988, AT4G28815, AT4G27435, NPC6,
AT2G03180, SERK2, AT1G55360, NMD3, AT2G32060, SRT2, SEH, AT5G52760, AT1G12760, AT5G38895, MAP65-1, AT1G23880, AT2G27850, AT1G07700, AT5G48680, AT1G63290, AT4G08990, ITPK4, emb2204, TRM14, POLGAMMA1, APRR2, AT2G04750, ATARD2, AT2G39390,
BEE2, AT7SL-1, GSL05, AT4G35380, AT5G63135, AT1G61600, MOS11, ESL1, AT5G03830, AT5G64341, ACLB-1, WOX8, AT4G10740, AT2G44280, AT2G47970, NIP6;1, ABCB1, CKI1, AT1G77680, PIP1B, AT1G56400, PRXQ, AT1G75810, BLH11, COL2,
AT4G13530, AT2G25460, AT4G19830, AT1G45160, AT2G33840, AT1G13230, OEP7, SUP, BBX26, AT1G07870, AP2, IPT1, AT1G31250, AT4G31330, AT2G40081, AT3G27330, TCP9, AT3G14860, AT4G35810, NF-YC9, AT1G54840, AT5G57887, UBP14, AT5G26730, AT2G17880,
LCR30, AGL62, AT4G38480, BXL1, AT5G67120, AT1G24000, PHO1, AT1G73440, AT5G05300, AT2G19582, emb2170, AT3G07090, AT4G38670, ERF8, AT2G19420, AT3G55080, VDAC4, RPL9, AT4G08395, AT3G17400, AT5G09800, POK, ABCG42, AT3G21338, AT3G16750,
AT3G01325, AT1G74790, AT3G13740, AT4G29050, AT1G48180, AT3G52330, AT4G25920, AT1G71000, NAP1;1, AT4G39360, AT5G17795, AT2G31930, AT1G53625, AT4G12450, AT3G13020, TAS1B, SRP3, SUVH9, AT5G58410, OPT5, AT4G02055, AT5G51270, AT5G16010, AT5G53260, AT1G53285,
ELF4-L3, AT2G12905, AT5G56890, AT5G04350, AT1G32280, AT4G36140, AT2G36950, ROC5, AGO7, AT3G05910, GS2, AT4G11790, emb2171, ML1, AT5G05830, AT3G44280, AT1G56230, AT4G05523, AT5G19257, OFP12, AT1G56290, AT3G61960, AT4G30500, AT1G18530, AT4G19570,
BME3, GYRB3, AT3G13662, AT5G45470, SUA, AT3G29305, ABCI16, DAG1, CSN6B, AT4G08330, LUL4, EXPA9, SRS3, AT2G16510, AT1G63300, ST4C, AT1G75170, AT2G43740, MYB118, GSO1, KCS19, AT5G36930, AT3G05230, AT3G47380, EMB2759,
FDH, SNRK2.7, TRB2, EHB1, AT1G23940, AT1G67780, AT1G16210, AT3G46270, EMB2752, AT5G15560, GLR2.7, AT4G15420, AT2G37600, AT3G19895, AT5G38200, SUS6, AGL61, AT5G39580, AT3G15690, HSP81-3, sks12, AT2G15320, AT1G03920, AT4G14226, HDG7,
TET6, RIP2, MIR866, VAMP721, AT3G48840, AT2G25565, AT2G41480, PHB3, AT1G52695, AT2G28150, AT2G30650, AT5G03490, FAS1, AT5G62890, AT3G03790, AT3G58420, RTL1, CLPB4, AT1G11030, AT2G03810, AT5G15670, AT5G38960, AT3G27809, AT5G66550, AT5G51920,
AT3G57220, AT2G27560, AT1G63080, AT4G02610, cPT6, AT1G36730, AT5G44720, AT2G31480, LCR24, AT2G48030, TOPP6, AT5G01570, AT5G01250, AT3G28550, AT1G70740, AT3G05050, PRPL11, AT2G27140, AT1G05240, ATHM3, RK3, GDU2, AT3G14185, SVL1, AT1G52342,
AT5G26280, AT1G80640, AT4G38900, PUP9, AT4G13000, AT1G27170, MIR160b, AT1G50180, AT1G62050, OXS3, AT4G17150, AT3G53010, AT2G34150, AT1G63470, AT3G27700, AT5G08010, AT2G17080, GBF6, AT4G11910, ESP1, SK1, AT3G51750, DAU2, AT3G59730, ABO3,
AT3G15900, DAG2, AT1G49850, RBP1, AT5G17440, UGT84B1, AT1G79030, SEC8, AO, NEK5, FH8, BNQ2, MIR166g, AT5G48060, RUG1, AT5G14390, NRPB6A, PAL3, LAS, AT2G45390, CYCB2;4, VAMP727, AT3G62820, AT4G22790, AT5G03220,
EXO70H5, RABA2c, NAC020, PID, AT5G63940, Fes1A, AT3G26820, AT5G19120, EDA40, CYP71B7, AT1G22330, RPT6A, AT3G23870, NPY3, AT1G04555, AT5G17140, AT2G44210, RPAC43, AT3G44150, TOC64-V, AT5G46920, ATSDI1, AT3G42870, AT4G26040, AT5G38520,
AT3G45830, IAA18, AT1G54230, ROPGEF9, AT4G28706, AT3G10330, AT5G45690, AT2G05260, NDL2, AT1G61170, KPL, AT1G05290, AT3G25120, AT4G11570, JLO, AT3G11600, AT3G18300, AT3G12685, FAB1D, AT5G26770, GUS3, AT3G59765, AT5G40545, AT4G29100, ACT8,
AT1G27290, AT3G32980, KAN, AT3G22550, ATWHY2, DAR2, GRF1, AT3G11680, WRKY15, SIG2, AT1G67000, AT4G38250, AT3G50925, AT3G05470, AT1G66173, AT5G38820, AT1G14910, BETA-OHASE 1, AT2G21670, AGO5, YSL8, AT1G63570, AT1G54020, mtLPD2, AT1G08160,
AT3G02500, SEOR1, AT4G06676, AT2G19710, UGE2, AT3G16660, AT1G70400, AT5G23690, AT4G13450, AT4G08345, AT2G17305, PRMT3, ERF1-3, AT5G37485, AT4G14380, AT3G61900, AT5G24130, PSK1, AT4G31615, AT1G51300, KP1, AT3G57710, AT3G26360, AT2G38430, AT5G23760,
ARP1, AT5G47900, EYE, ABCG21, AT4G12090, cpHsc70-2, AT1G20800, AT5G50801, MAPKKK6, AT2G20760, AT3G25190, EDE1, AT3G54160, AT1G80940, AT5G45700, RBL15, AT2G44130, BAT5, AT1G78850, MEE55, AT2G01970, GAUT1, AT5G23970, AT4G00985, AT5G11130,
AT2G01023, AT3G45400, AT5G53144, SHT, LCR20, AT4G10030, CLE19, AT2G21530, AT2G36881, AT2G30090, NOL, AT2G01990, AT1G62500, AT4G23770, AT5G12440, AT3G28600, AT2G14290, ERF7, BETA-VPE, AT1G58110, AT3G06435, AT1G75800, HB22, CBL10, NAP7,
AT1G65690, AT2G34190, scpl10, AT3G07568, ANNAT2, AT3G48480, AT1G77800, AT5G64343, AT5G39490, EDA32, AT1G28190, AT3G22070, TIM44-2, AT2G17920, AT3G24420, AT1G57610, AT3G43960, AT4G00910, WRKY28, AT1G44542, TRM20, VDD, CYCB3;1, AT1G16220, CYP706A4,
DEK1, AT3G15300, AT3G03880, AT5G22930, AT3G05905, AT1G80360, AT2G34540, AT3G25790, CUL2, MIR781a, AT3G25670, AT1G15350, JAZ11, sks17, AT1G61065, AT3G27320, AT3G30247, AT2G26230, SYTB, AT3G55240, AT5G60610, CDF2, AT5G56960, MED10A, AT5G50860,
MGP, AT1G29320, AT3G25640, AT5G60548, AT5G16940, AT3G61670, AT3G02335, RABA4C, AT3G60510, AT2G37420, FRD3, AT5G11325, ABCA12, OBP2, AT5G13310, SPX4, SYP124, AT1G07280, ROPGEF2, AT5G26320, MBD5, AT5G05657, AT2G40290, NRT1.1, AT3G22770,
MIR172d, AT2G46910, AT4G34320, CRY3, AT4G09070, AT5G57181, AT3G63270, AT5G38900, HAG2, AT1G21520, AT2G32110, PPR596, IDD4, GAT1_2.1, AT3G51620, ARP4, AT4G24610, AOS, AT3G28610, AT5G44578, AT2G22941, AT2G42975, AT3G57310, SRF2, AT5G36001,
AT5G37860, UBP23, EDA34, AT5G62660, TPR3, AT1G08050, ARR11, AT3G45630, Hsp81.4, NPY4, SRO2, AT1G15730, CIPK4, AT4G31270, OASB, AT2G11620, AT2G25482, AT4G00872, AT2G06420, AT1G76380, AT1G14460, AT4G35733, MLO4, AT5G63930, WNK1,
AT4G24430, MOS6, AT2G31490, AT1G52360, BSK5, AT1G04660, AT4G03565, IREG1, DEL2, AT3G56520, EXL4, AT4G32920, AT5G15640, AT4G14200, AT5G26830, AT1G64065, AT4G30770, PnsB2, AT5G43210, BRCC36B, AT1G79640, AT5G12950, POR C, AT1G20810, AGP15,
LTI78, MC5, XYL4, AT1G13195, LCR80, AT4G33280, SUT2, TCP20, AT1G64050, AT5G56590, MIOX5, AT1G10020, AT4G29920, HA6, AT5G40470, AT1G55380, AT5G18650, AT2G36150, ZFP8, AT2G03931, AT3G02340, AT4G14990, NAC090, CNI1, UCP5,
DCL3, FAF3, AT3G51930, ECT8, AT3G48205, TRM31, AT5G25050, RAC2, AT4G10650, PTM, AT4G36470, AT1G34844, AT5G20860, PUM20, MKK5, AT1G31720, SRF5, AT1G44674, AT1G75210, AT2G37035, AT5G12470, BPM2, AT1G26930, H2AXA, AT1G65850,
AT-HSFB2B, AT3G06455, AT2G24615, CSLC04, MGL, AT1G26796, AT4G38052, IAR3, AT2G01210, AT3G62900, AT1G28120, SWEET7, AT5G04120, SAMTL, AT4G21870, AT4G33870, AT5G42765, AT4G08730, AT5G45280, AT4G23440, HMGS, OEP37, PDK, ASP1, AT5G01960,
AT4G12950, PDCB4, AT1G13930, AT4G27450, AT2G24945, AT1G56660, AT3G61390, AT3G45243, emb2746, AT4G16560, AT1G55680, ROPGEF13, AT5G05795, AT4G09660, AT1G58602, UMAMIT45, AT1G62181, SEC, CML42, AT3G07810, AT2G44220, AT5G37478, MYC4, AT4G16080, AT1G60060,
AT5G41110, AT3G61898, AT4G02950, ATZW10, PAP12, AT1G26450, CYCD3;3, GATA12, DTA4, BCE2, MYB97, ZPR2, AT1G12440, AT5G65274, AT3G43900, AT5G64190, AT3G18020, MYB0, AT5G39645, AT5G44260, AT1G56553, PUB29, CNGC13, AT1G55210, RAP2.4,
ARL2, AT1G44160, AT1G03280, AT4G09965, AT5G01110, DOT5, AT1G68970, GATA1, HY2, AT5G20940, Cpn60beta2, RR22, AT1G76140, AT1G27240, AT3G20620, TFL2, AT4G18425, AT2G36340, AT2G05330, UMAMIT8, AT3G02400, NAC005, CLH2, AT2G01410, AT4G21450,
KUOX1, AT1G76070, STK, TFL1, AT3G28310, AT1G64830, BGLU6, MYB22, scpl14, AT2G46360, AT1G50730, AT2G35280, NAC052, EIF4A-2, BGLU33, GLN1.3, OPS

Family: C2C2dof
GEO sample: GSM1925204
